Organism: Rattus norvegicus
Source: Rat Genome Database Pathway Ontology annotations
Evidence codes: ISO sequence orthology

Genes annotated directly: ISO from SMPDB (6):
- Abcc8 (ATP binding cassette subfamily C member 8)
- Cacna1a (calcium voltage-gated channel subunit alpha1 A)
- Cacna2d2 (calcium voltage-gated channel auxiliary subunit alpha2delta 2)
- Cacnb1 (calcium voltage-gated channel auxiliary subunit beta 1)
- Ins2 (insulin 2)
- Slc2a2 (solute carrier family 2 member 2)

Pathway: potassium channel inhibitors pharmacodynamics pathway
The pathway of anti-diabetic drugs-target interaction and of the biochemical or physiological responses to them. Repaglinide, nateglinide and sulfonylurea are used as inhibitors of ATP-dependent potassium channel. By blocking the channel they stimulate insulin secretion to lower blood glucose level. Genetic variations can cause differences in the response of the organism to the drug.
Identifier: PW:0000725
Parent terms: is a anti-diabetic drug pathway
